Organism: Canis lupus familiaris
Source: Gene Ontology annotations
Aspect: molecular function
Evidence codes: IEA electronic annotation

Genes annotated directly: enables, IEA (6):
CNOT1, LEF1, STRN3, STRN4, STRN, TCF7L2

GO term: armadillo repeat domain binding
Binding to an armadillo repeat domain, an approximately 40 amino acid long tandemly repeated sequence motif first identified in the Drosophila segment polarity protein armadillo. Arm-repeat proteins are involved in various processes, including intracellular signaling and cytoskeletal regulation.
Identifier: GO:0070016
Synonyms: Arm repeat domain binding; armadillo domain binding; armadillo repeat binding
Parent terms: is a protein domain specific binding
